# RNA polymerase II transcription factor complex (GO:0090575)

Organism: Caenorhabditis elegans
Source: WormEnrichr library GO Cellular Component 2018
Set type: genes annotated to a Gene Ontology cellular component

Genes (71):
aha-1, B0336.13, cdk-7, cec-10, ceh-20, cfp-1, cky-1, daf-12, egl-44, glp-1, gtf-2A2, gtf-2E1, gtf-2E2, gtf-2F2, gtf-2H1, gtf-2H2C, gtf-2H3, gtf-2H4, hlh-14, hlh-2, hlh-3, hlh-4, hlh-6, lag-1, let-49,
lin-12, mab-5, mdt-17, mdt-18, mdt-31, mdt-4, mdt-6, mdt-8, mec-3, mnat-1, mxl-1, mxl-3, nfyb-1, nfyc-1, nhr-25, nhr-258, nhr-277, nhr-3, nhr-38, nhr-48, nhr-8, nhr-85, pqn-51, rgr-1, sel-8,
sex-1, sna-1, taf-1, taf-11.1, taf-11.2, taf-11.3, taf-12, taf-13, taf-2, taf-4, taf-6.1, taf-6.2, taf-7.1, taf-7.2, taf-9, tbp-1, tlf-1, unc-55, unc-86, xpb-1, yap-1
